Organism: Canis lupus familiaris
Source: Gene Ontology annotations
Aspect: molecular function
Evidence codes: IBA biological aspect of ancestor; IEA electronic annotation

Genes annotated directly (4):
- CASTOR1: enables, IBA; IEA
- NOS2 (nitric oxide synthase 2): enables, IEA
- SLC7A6 (solute carrier family 7 member 6): enables, IEA
- TM4SF5 (transmembrane 4 L six family member 5): enables, IEA

GO term: arginine binding
Binding to 2-amino-5-(carbamimidamido)pentanoic acid.
Identifier: GO:0034618
Synonyms: Arg binding
Parent terms: is a amino acid binding; is a carboxylic acid binding; is a cation binding
